Regulation of Epidermis Development (GO:0045682)
Homo sapiens, Enrichr library GO Biological Process 2026

Set type: genes annotated to a Gene Ontology biological process
Resource: http://www.geneontology.org/

Genes (9):
- KRT10 (keratin 10)
- ELAPOR2 (endosome-lysosome associated apoptosis and autophagy regulator family member 2)
- NME2 (NME/NM23 nucleoside diphosphate kinase 2)
- MAFF (MAF bZIP transcription factor F)
- TMEM79 (transmembrane protein 79)
- SGPP1 (sphingosine-1-phosphate phosphatase 1)
- KLF7 (KLF transcription factor 7)
- KRT2 (keratin 2)
- MAFG (MAF bZIP transcription factor G)
